alpha-methylacyl-CoA racemase deficiency
Homo sapiens, GenCC gene-disease validity submissions

Identifier: MONDO:0013681

Genes (1):
- AMACR (alpha-methylacyl-CoA racemase): moderate (autosomal recessive, Ambry Genetics); definitive (autosomal recessive, ClinGen) PMID:7649182 PMID:10655068; strong (autosomal recessive, Labcorp Genetics (formerly Invitae)) PMID:10655068 PMID:12512044; definitive (autosomal recessive, G2P) PMID:10655068 PMID:18032455; 1 more
